# endometrial cancer cell line

Organism: Homo sapiens
Source: Harmonizome dataset TISSUES Text-mining Tissue Protein Expression Evidence Scores
Set type: tissue
Association: protein-tissue associations from automated text-mining of biomedical literature
Measurement: association by text-mining

Genes (412):
ESR1, PGR, HOXA10, PTEN, ESR2, PAEP, AKT1, GPER1, CDC42SE2, TOR4A, FAM171A1, RHEX, RLIG1, KLF9, RB1, RPRD1B, CCND1, ALPG, ALPP, COPZ2, ALPL, SNX7, TNS1, CDH1, TP53,
MTOR, PROKR1, DIP2B, ANXA5, RPS6KC1, EGFR, SULT1E1, ESRRA, IGF1, RALA, HSD17B1P1, CASP3, MMP2, MSH2, EPM2AIP1, MLH1, SCGB1A1, MMP26, GNRH1, TCEAL7, LNPEP, BAX, PMS2, GNRH2, IGFBP3,
PROK1, EMX2, HTRA4, HOXA11, NCOA2, CDKN1A, GPR101, KRAS, ATP5PD, GCC1, CYP1B1, ARSH, STAT3, TUBB4B, FOXO1, THEMIS2, NME1-NME2, MMP9, RPL29, ARHGAP19, DNMT3B, PIK3CA, EBAG9, HSD17B2, HRAS,
HINT2, AKT2, TERT, NRAS, DAP, NME2, EIF4EBP1, EMP2, DUSP6, FOS, FZD5, AKT3, PTGS2, NCOA3, HOXD11, FGFR2, AHR, FBXW8, IGFBP1, HSD17B1, EPHA1, JPH4, ERBB2, WNT10B, AGR3,
DNMT1, KLK4, EIF2AK3, RAD51, MIR186, ATP5MC2, THBS1, CCT6A, HDAC9, CTSD, BHLHE41, CDC42SE1, ACBD3, CHMP1A, CCNG1, ETV5, TGFB1, MACROD1, HEATR6, SLC22A16, MAPKAPK3, HERC5, OLFM1, MSH6, STOML2,
ST6GALNAC2, OR2AG1, MUC1, DDX3X, OTUB1, ZEB1, RAB6A, HIF1AN, HOXC10, AHSA1, CASP7, NOP56, IGFBP5, CD55, MIR98, FN1, MUC21, EPHA2, ITGB4, COTL1, LEPR, CDH2, MSH3, H1-4, SLC24A3,
HOXC11, CYP1A1, CCN1, OAS2, TWIST1, TP53AIP1, PTGER1, JUN, BIRC5, VEGFA, ADIPOR2, RCAN1, SKP2, SLC2A1, ACTB, SOX4, BAD, HPN, CASP8, PHKA2, BCKDHB, CDKN1B, TIMP2, PAK1, SLPI,
ACTG1, TKTL1, WNT7A, INSR, NCOA1, SLC2A14, CDK4, ADIPOR1, SP1, EFNA1, PBX3, HNRNPF, EGLN1, PGF, FGF2, ECHS1, DAB2IP, THOP1, CDKN2A, CDK2, KCNH6, IL11, PLAU, BCAR3, EZH2,
PBX2, STK11, CASP9, ERVFRD-1, C3, KLF11, CSF1, PCNA, PROM1, TNFSF10, HBEGF, CCNE1, GAB1, LEP, ITGB3, AKTIP, MAPK3, STRA6, MSN, CLIC4, LIFR, MMP1, G0S2, DKK1, INS,
TLR5, AMIGO2, MMP7, DKK4, DFFA, NR1I2, IGFBP6, ANTXR2, XIAP, MEIS2, SPRY4, AREG, GHSR, OXA1L, ZNF347, MYO10, CDK8, RPL22, HSPA9, MCM4, ZEB2, TFAP2C, SHBG, KPNA2, ZMYND10,
TNFAIP2, VPS11, EIF2AK2, KLF15, HIF1A, RAB25, CD82, MIR96, FSTL1, FZD10, GLO1, COMT, MIR183, STC2, PELP1, PARP1, PTGER3, CCNA2, HDAC3, AKR1C3, RBX1, NID2, PKN1, HOXD10, MT1E,
SERPINE1, AGPAT2, MFGE8, HPR, NUPR1, ZHX2, MIR22, TYK2, ESRRG, TAPBP, ADAMTS3, HSP90B1, ADAMTS2, KRT13, DHRS2, CENPF, RPL12, HOXB2, PLXNB1, SP3, SEC16A, FOXP2, IGFBP2, COL16A1, KRT18,
ERV3-1, JUP, DNMT3A, P4HB, WAS, BIRC3, TAF2, GPR18, MIR100, FUT7, HNRNPK, IL6ST, SIN3A, MTA1, PLG, ESRRB, TNFRSF10B, CLDN4, FUT4, SCGB1D1, SPAST, ITGA1, KCNN4, NRIP1, HES1,
PTGES2, SGK1, UGT2B17, TAF1L, TRIM25, IFI27, IL1R2, PPIA, NPY5R, AXL, KDM1A, HSD11B1, LTF, BUB1, EIF5A, SNORA29, SPP1, FASN, TMPRSS11D, SERPINB2, MX1, MSMB, BIRC2, ENO1, CEACAM1,
BBS2, CHFR, ESCO2, RDX, IFIT1, TAF1, HPSE, PCCA, ITGB1, MECP2, YWHAZ, MAVS, CD9, PIK3CB, STOM, MCOLN1, TXNL1, BCL2L11, GRN, BBC3, NPY, BST2, TLR3, EZR, LGALS3,
HOXB4, DICER1, ISG20, CD151, KLF5, SDC1, TBK1, ARRB2, MAP2K4, HTRA1, ERVW-1, S100A6, RPS6KB1, HMBS, ID3, ARRB1, CBR1, STS, TPM1, L1CAM, SELL, PTAFR, MAP4, TRAF3, PPARGC1A,
CDC25A, KCNA5, RASD1, ADM, PDGFD, SFRP4, GPBAR1, TBP, STAT1, TP53INP1, PTPRN2, SRSF1
